# abnormal pulmonary respiratory rate response

Organism: Mus musculus
Source: Mouse Genome Informatics, Mammalian Phenotype annotations of single-gene genotypes

any anomaly in the change in the number of breaths per minute induced by a stimulus

Genes whose perturbation gives this phenotype (3):
- Kcnn3 (potassium intermediate/small conductance calcium-activated channel, subfamily N, member 3): Kcnn3<tm1Jpad>/Kcnn3<tm1Jpad> PMID:10988076
- Tacr1 (tachykinin receptor 1): Tacr1<tm1Sph>/Tacr1<tm1Sph> PMID:12492418
- Nos1 (nitric oxide synthase 1, neuronal): Nos1<tm1Plh>/Nos1<tm1Plh> PMID:9679181

Identifier: MP:0020844
Parent terms: is a abnormal pulmonary respiratory rate
